Organism: Caenorhabditis elegans
Source: Alliance of Genome Resources curated wild-type expression

Genes expressed here (1):
- lin-42 (PAS domain-containing protein;Period protein homolog lin-42): (Nematoda Life Stage, in situ reporter) PMID:10550049

Structure: V3R.papp
post-embryonic cell of pedigree V3R.papp
Identifier: WBbt:0007428
Parent terms: is a post-embryonic cell
